GO term: IRES-dependent viral translational initiation
Species: Rattus norvegicus
Database: Gene Ontology annotations
Description: Process by which viral mRNA translation is initiated, where a domain in the 5' untranslated region (UTR) of the viral mRNA called an internal ribosome entry site (IRES) binds the host 43S preinitiation complex, circumventing regular cap-dependent translation initiation.
Identifier: GO:0075522
Parent terms: is a viral process; part of viral translation
Aspect: biological process
Evidence codes: IEA electronic annotation; ISO sequence orthology

Genes annotated directly: involved in, IEA; ISO (4):
Denr, Eif3a, Eif3d, Eif3f

Genes annotated directly: involved in, ISO (8):
Ptbp1, Csde1, Eif2d, Ssb, Mcts1, Eif3b, Pcbp2, Ssbl1
